GO term: malate metabolic process
Species: Candida tropicalis MYA-3404
Database: Gene Ontology annotations
Description: The chemical reactions and pathways involving malate, the anion of hydroxybutanedioic acid, a chiral hydroxydicarboxylic acid. The (+) enantiomer is an important intermediate in metabolism as a component of both the TCA cycle and the glyoxylate cycle.
Identifier: GO:0006108
Synonyms: malate metabolism
Parent terms: is a dicarboxylic acid metabolic process
Aspect: biological process
Evidence codes: IEA electronic annotation

Genes annotated directly: acts upstream of or within, IEA (4):
MDH1-3 MDH1-1 MDH1 MAE1
